spinal cord glioma
Homo sapiens, Harmonizome dataset DISEASES Text-mining Gene-Disease Association Evidence Scores

A spinal cancer that is located_in the spinal cord and has_material_basis_in glial cells. (Human Disease Ontology, DOID_3185)

Set type: disease
Association: gene-disease associations from automated text-mining of biomedical literature
Measurement: association by text-mining

Genes (23):
NRXN2, GNB1L, PTBP2, HOXB13, EPHB3, PTBP1, NEFL, NES, GFAP, MGMT, JAG1, BSG, IDH1, ABCG2, NF2, PDGFB, IFNB1, NF1, CD44, VCAN, SMUG1, F8, MTOR
